# Irf2 (interferon regulatory factor 2)

Organism: Mus musculus
Source: TransmiR v3, ChIP-seq

Level 1: binding at a predicted promoter (5):
mmu-mir-101c mmu-mir-203b mmu-mir-6236 mmu-mir-6953 mmu-mir-6988

Level 2: binding at a promoter supported by high-throughput data (3):
mmu-mir-3473g, mmu-mir-6916, mmu-mir-203
